Organism: Gallus gallus
Source: Gene Ontology annotations
Aspect: molecular function
Evidence codes: IEA electronic annotation

Genes annotated directly (1):
- ALDH5A1: enables, IEA

GO term: succinate-semialdehyde dehydrogenase [NAD(P)+] activity
Catalysis of the reaction: succinate semialdehyde + NAD(P)+ + H2O = succinate + NAD(P)H + H+.
Identifier: GO:0009013
Parent terms: is a oxidoreductase activity, acting on the aldehyde or oxo group of donors, NAD or NADP as acceptor
Child terms with annotated genes: succinate-semialdehyde dehydrogenase (NAD+) activity (1)
